Wnt signaling pathway
Sus scrofa, Gene Ontology annotations

The series of molecular signals initiated by binding of a Wnt protein to a frizzled family receptor on the surface of a target cell and ending with a change in cell state.

Identifier: GO:0016055
Synonyms: frizzled signaling pathway; frizzled signalling pathway; Wg signaling pathway; Wg signalling pathway; Wingless signaling pathway; Wingless signalling pathway
Parent terms: is a cell surface receptor signaling pathway
Child terms with annotated genes: non-canonical Wnt signaling pathway (26); canonical Wnt signaling pathway (61)
Aspect: biological process
Evidence codes: IBA biological aspect of ancestor; IEA electronic annotation

Genes annotated directly (1):
- STRN (striatin): involved in, IBA

Genes annotated directly: involved in, IEA (64):
A0A5G2QHD5, APC, APC2, ARL6, C14H12orf43, CCN3, CELSR2, DDX3X, DIXDC1, DLX3, DRAXIN, DVL1, DVL2, DVL3, FERMT2, FZD1, FZD2, FZD5, FZD7, GPC4, KLHL12, KREMEN1, KREMEN2, LEF1, LRP5,
LRP6, ME3, MIR224, MIR32, NDP, NDRG2, NDRG3, NKD1, NKD2, NXN, PKD1, PRICKLE1, RAC3, RNF146, ROR1, SFRP1, TCF7, TCF7L1, TCF7L2, WLS, WNT1, WNT10A, WNT10B, WNT11, WNT16,
WNT2, WNT2B, WNT3, WNT3A, WNT4, WNT5A, WNT5B, WNT6, WNT7A, WNT7B, WNT8A, WNT8B, WNT9A, WNT9B

Further genes annotated to more specific terms (35):
- AXIN2 (axin 2)
- SIAH2 (siah E3 ubiquitin protein ligase 2)
- DISC1 (DISC1 scaffold protein)
- GATA3 (GATA binding protein 3)
- CCDC88C (coiled-coil domain containing 88C)
- SFRP2 (secreted frizzled related protein 2)
- SNAI1 (snail family transcriptional repressor 1)
- FRAT1 (FRAT regulator of WNT signaling pathway 1)
- SMAD7 (SMAD family member 7)
- TIAM1 (TIAM Rac1 associated GEF 1)
- VANGL2 (VANGL planar cell polarity protein 2)
- PYGO1 (pygopus family PHD finger 1)
- BCL9L (BCL9 like)
- FZD3 (frizzled class receptor 3)
- BCL9 (BCL9 transcription coactivator)
- FZD9 (frizzled class receptor 9)
- SFRP5 (secreted frizzled related protein 5)
- FZD8 (frizzled class receptor 8)
- FZD10 (frizzled class receptor 10)
- ADGRA2 (adhesion G protein-coupled receptor A2)
- CTNNB1 (catenin beta 1)
- RECK (reversion inducing cysteine rich protein with kazal motifs)
- EDNRA (endothelin receptor type A)
- SIAH1 (siah E3 ubiquitin protein ligase 1)
- FZD6 (frizzled class receptor 6)
- SFRP4 (secreted frizzled related protein 4)
- FRZB (frizzled related protein)
- RYK (receptor like tyrosine kinase)
- EP300 (E1A binding protein p300)
- RAB5A (RAB5A, member RAS oncogene family)
- CTNNBIP1 (catenin beta interacting protein 1)
- FOXD1 (forkhead box D1)
- JUP (junction plakoglobin)
- EDNRB (endothelin receptor type B)
- EDN1 (endothelin 1)
